muscle cell of lateral longitudinal muscle 1
Drosophila melanogaster, FlyBase phenotype annotations (phenotypic class, or the anatomical structure affected)

Any muscle cell (FBbt:00005074) that is part of some lateral longitudinal muscle 1 (FBbt:00058314).

Identifier: FBbt:00000481
Parent terms: is a longitudinal muscle cell; is a larval internal muscle cell; part of lateral longitudinal muscle 1
Child terms with annotated genes: muscle cell of mesothoracic lateral longitudinal muscle 1 (1); muscle cell of A1-7 lateral longitudinal muscle 1 (16)

Genes whose perturbation gives this phenotype (2):
- eya (eyes absent): eya<unspecified> PMID:9056773
- hoip (hoi-polloi): hoip<1> (embryonic stage) PMID:26293307

Further genes annotated to more specific terms (16):
if, rho, mys, Cln7, Stacl, Mon1, Dad, Nlg2, sxc, iav, kn, Egfr, numb, vn, rictor, insc
